Organism: Danio rerio
Source: Gene Ontology annotations
Aspect: biological process
Evidence codes: IBA biological aspect of ancestor; IEA electronic annotation

Genes annotated directly (3):
- mettl14 (methyltransferase 14, N6-adenosine-methyltransferase non-catalytic subunit): involved in, IBA
- wtap (WT1 associated protein): involved in, IEA
- mettl3 (methyltransferase like 3): involved in, IBA

Further genes annotated to more specific terms (5):
- dkc1 (dyskerin pseudouridine synthase 1)
- pus1 (pseudouridine synthase 1)
- pus7l (pseudouridine synthase 7 like)
- pusl1 (pseudouridine synthase like 1)
- trub2 (TruB pseudouridine (psi) synthase family member 2)

GO term: mRNA modification
The covalent alteration of one or more nucleotides within an mRNA molecule to produce an mRNA molecule with a sequence that differs from that coded genetically.
Identifier: GO:0016556
Parent terms: is a RNA modification; is a mRNA metabolic process
Child terms with annotated genes: mRNA pseudouridine synthesis (5)
